Organism: Danio rerio
Source: Alliance of Genome Resources curated wild-type expression (part 1 of 2)
Aspect: zebrafish anatomy
Further genes annotated only to more specific terms: 674

Genes expressed here (495):
- gnb2: (Segmentation:20-25 somites, RNA in situ); (Pharyngula:Prim-5, RNA in situ); 3 more
- hoxb1b: (Hatching:Long-pec, RNA in situ); (Pharyngula:High-pec, RNA in situ); 2 more
- ppp3cb: (Segmentation:26+ somites, RNA in situ); (Pharyngula:Prim-25, RNA in situ); 5 more
- anos1a: (Segmentation:20-25 somites, RNA in situ); (Hatching:Long-pec, RNA in situ); 5 more
- fmr1: (Hatching:Pec-fin, immunohistochemistry) PMID:15818485
- etv5a: (Pharyngula:Prim-5, RNA in situ); (Pharyngula:Prim-25, RNA in situ); 3 more
- chrna2b (cholinergic receptor nicotinic alpha 2b subunit): (Pharyngula:Prim-5, RNA in situ); (Segmentation:26+ somites, RNA in situ); 5 more
- klf6a: (Pharyngula:Prim-25, RNA in situ) PMID:26015096; (Segmentation:20-25 somites, RNA in situ); 3 more
- btg2: (Pharyngula:High-pec, RNA in situ); (Hatching:Long-pec, RNA in situ); 2 more
- tor1: (Adult, immunohistochemistry) PMID:23028827
- rgs2: (Pharyngula:Prim-5, RNA in situ); (Pharyngula:Prim-15, RNA in situ); 5 more
- dusp4 (dual specificity phosphatase 4): (Segmentation:26+ somites, RNA in situ); (Pharyngula:Prim-5, RNA in situ); 1 more
- fabp7a: (Segmentation:20-25 somites, RNA in situ); (Pharyngula:Prim-5, RNA in situ); 3 more
- aplp1: (Segmentation:20-25 somites, RNA in situ); (Pharyngula:Prim-5, RNA in situ); 1 more
- coxfa4b: (Pharyngula:Prim-5, RNA in situ); (Segmentation:26+ somites, RNA in situ); 1 more
- slc12a5b: (Larval:Day 6, RNA-seq) PMID:36217249
- atp6v1h: (Pharyngula:Prim-25, RNA in situ); (Segmentation:26+ somites, RNA in situ); 3 more
- runx1: (Pharyngula:Prim-5, RNA in situ) PMID:21654806
- dla: (Segmentation:14-19 somites, RNA in situ) PMID:18550717; (Segmentation:20-25 somites, RNA in situ); 5 more
- ptx3a: (Pharyngula:Prim-25, RNA in situ); (Pharyngula:Prim-15, RNA in situ)
- efna3b: (Pharyngula:Prim-25, RNA in situ); (Pharyngula:High-pec, RNA in situ); 2 more
- fgf13b: (Pharyngula:High-pec, RNA in situ); (Segmentation:26+ somites, RNA in situ); 5 more
- oprd1a: (Pharyngula:Prim-15, RNA in situ); (Pharyngula:Prim-5, RNA in situ); 5 more
- mid1ip1b: (Segmentation:20-25 somites, RNA in situ); (Segmentation:26+ somites, RNA in situ); 1 more
- iqsec3a (IQ motif and Sec7 domain ArfGEF 3a): (Segmentation:26+ somites, RNA in situ); (Pharyngula:Prim-15, RNA in situ); 5 more
- gad1b: (Pharyngula:Prim-25, RNA in situ); (Pharyngula:Prim-15, RNA in situ); 3 more
- pdzrn4: (Pharyngula:Prim-5, RNA in situ); (Segmentation:20-25 somites, RNA in situ); 6 more
- mfsd2aa: (Pharyngula:Prim-5, RNA in situ); (Segmentation:20-25 somites, RNA in situ); 1 more
- nfasca: (Pharyngula:Prim-5, RNA in situ); (Hatching:Long-pec, RNA in situ); 5 more
- unc13c: (Pharyngula:Prim-5, RNA in situ); (Hatching:Long-pec, RNA in situ); 5 more
- adamts18: (Segmentation:14-19 somites, RNA in situ)
- tac1 (tachykinin precursor 1): (Segmentation:14-19 somites, RNA in situ); (Segmentation:26+ somites, RNA in situ); 6 more
- lrrtm1: (Pharyngula:Prim-25, RNA in situ); (Pharyngula:Prim-5, RNA in situ); 4 more
- sb:cb215: (Hatching:Long-pec, RNA in situ); (Pharyngula:High-pec, RNA in situ)
- cacna1aa: (Pharyngula:Prim-5, RNA in situ); (Segmentation:26+ somites, RNA in situ); 1 more
- calm1b: (Pharyngula:Prim-5, RNA in situ); (Segmentation:26+ somites, RNA in situ); 3 more
- gmnn: (Pharyngula:Prim-15, RNA in situ); (Pharyngula:Prim-25, RNA in situ)
- im:7142834: (Pharyngula:High-pec, RNA in situ); (Hatching:Long-pec, RNA in situ); 5 more
- acsbg2: (Hatching:Long-pec, RNA in situ); (Pharyngula:High-pec, RNA in situ)
- prkn: (Hatching:Long-pec, RNA in situ) PMID:18701682
- hoxc1a: (Pharyngula:Prim-5, RNA in situ); (Pharyngula:Prim-25, RNA in situ); 3 more
- cntn2: (Segmentation:26+ somites, RNA in situ); (Segmentation:20-25 somites, RNA in situ); 6 more
- vim: (Segmentation:26+ somites, RNA in situ); (Pharyngula:Prim-5, RNA in situ); 1 more
- acat2 (acetyl-CoA acetyltransferase 2): (Pharyngula:Prim-15, RNA in situ); (Pharyngula:Prim-25, RNA in situ)
- ttyh2l: (Segmentation:14-19 somites, RNA in situ)
- reep5: (Segmentation:26+ somites, RNA in situ); (Pharyngula:Prim-5, RNA in situ); 1 more
- shox2: (Pharyngula:Prim-15, RNA in situ); (Pharyngula:Prim-5, RNA in situ); 5 more
- esrrga: (Segmentation:20-25 somites, RNA in situ); (Segmentation:26+ somites, RNA in situ); 1 more
- rhbdl3: (Segmentation:14-19 somites, RNA in situ)
- sox4a: (Pharyngula:Prim-25, RNA in situ); (Pharyngula:Prim-15, RNA in situ)
- efna1b: (Segmentation:26+ somites, RNA in situ); (Segmentation:20-25 somites, RNA in situ); 3 more
- eno1a: (Segmentation:20-25 somites, RNA in situ); (Pharyngula:Prim-5, RNA in situ); 5 more
- nptnb: (Pharyngula:Prim-25, RNA in situ); (Pharyngula:High-pec, RNA in situ); 5 more
- kif1b: (Pharyngula:Prim-15, RNA in situ) PMID:19503091; (Larval:Protruding-mouth, RNA in situ) PMID:19503091
- kcnip1b: (Hatching:Long-pec, RNA in situ); (Pharyngula:Prim-25, RNA in situ); 5 more
- cplx2a: (Larval:Protruding-mouth, RNA in situ); (Larval:Day 5, RNA in situ); 2 more
- gpr158a: (Hatching:Long-pec, RNA in situ); (Segmentation:20-25 somites, RNA in situ); 5 more
- pcdh10b: (Pharyngula:Prim-5, RNA in situ)
- frzb: (Pharyngula:High-pec, RNA in situ); (Hatching:Long-pec, RNA in situ)
- pou3f3a: (Pharyngula:High-pec, RNA in situ); (Hatching:Long-pec, RNA in situ)
- lrtm2a: (Pharyngula:Prim-5, RNA in situ); (Segmentation:26+ somites, RNA in situ); 1 more
- opcml: (Pharyngula:Prim-25, RNA in situ); (Pharyngula:Prim-5, RNA in situ); 5 more
- enc3: (Pharyngula:Prim-5, RNA in situ); (Segmentation:20-25 somites, RNA in situ); 1 more
- atp6v1g1: (Hatching:Long-pec, RNA in situ); (Pharyngula:Prim-25, RNA in situ)
- nptx1l: (Segmentation:20-25 somites, RNA in situ); (Pharyngula:High-pec, RNA in situ); 6 more
- si:dkey-204f11.66p: (Pharyngula:Prim-15, RNA in situ); (Pharyngula:Prim-5, RNA in situ); 4 more
- ica1: (Pharyngula:High-pec, RNA in situ); (Segmentation:26+ somites, RNA in situ); 5 more
- raly: (Hatching:Long-pec, RNA in situ); (Pharyngula:Prim-5, RNA in situ); 5 more
- gabra4: (Pharyngula:Prim-5, RNA in situ); (Segmentation:26+ somites, RNA in situ); 1 more
- gjd2b: (Pharyngula:Prim-15, RNA in situ); (Pharyngula:Prim-5, RNA in situ); 3 more
- nmnat2: (Larval:Day 5, RNA in situ); (Segmentation:20-25 somites, RNA in situ); 6 more
- lrfn1: (Segmentation:20-25 somites, RNA in situ); (Pharyngula:Prim-25, RNA in situ); 5 more
- dmrt3a: (Pharyngula:Prim-5, RNA in situ); (Segmentation:26+ somites, RNA in situ); 6 more
- atp1b2a: (Segmentation:20-25 somites, RNA in situ); (Pharyngula:High-pec, RNA in situ); 5 more
- stmn4l: (Pharyngula:Prim-5, RNA in situ); (Pharyngula:Prim-15, RNA in situ); 4 more
- id2b: (Pharyngula:High-pec, RNA in situ); (Hatching:Long-pec, RNA in situ); 1 more
- tmem59l: (Pharyngula:Prim-25, RNA in situ); (Pharyngula:Prim-5, RNA in situ); 3 more
- rtn4rl1b: (Pharyngula:Prim-25, RNA in situ); (Pharyngula:Prim-5, RNA in situ); 3 more
- her4.1: (Segmentation:1-4 somites, RNA in situ) PMID:26519518
- sncb: (Pharyngula:Prim-5, RNA in situ); (Segmentation:20-25 somites, RNA in situ); 3 more
- lratd1: (Pharyngula:Prim-5, RNA in situ); (Segmentation:20-25 somites, RNA in situ); 1 more
- wnt2: (Pharyngula:Prim-5, RNA in situ); (Segmentation:20-25 somites, RNA in situ); 1 more
- wu:fc19g03: (Pharyngula:Prim-25, RNA in situ); (Hatching:Long-pec, RNA in situ); 1 more
- hk1: (Pharyngula:Prim-15, RNA in situ); (Pharyngula:Prim-25, RNA in situ); 4 more
- lrfn2a: (Pharyngula:Prim-25, RNA in situ); (Segmentation:20-25 somites, RNA in situ); 3 more
- sox4b: (Pharyngula:Prim-15, RNA in situ); (Pharyngula:Prim-25, RNA in situ)
- daw1: (Pharyngula:Prim-5, RNA in situ); (Pharyngula:Prim-15, RNA in situ); 5 more
- tfap2a: (Segmentation:20-25 somites, RNA in situ); (Pharyngula:Prim-15, RNA in situ); 5 more
- gap43: (Segmentation:20-25 somites, RNA in situ); (Pharyngula:Prim-25, RNA in situ); 5 more
- otpb: (Segmentation:26+ somites, RNA in situ); (Segmentation:20-25 somites, RNA in situ); 1 more
- crhbp (corticotropin releasing hormone binding protein): (Pharyngula:Prim-25, RNA in situ); (Pharyngula:High-pec, RNA in situ); 6 more
- rgs6: (Segmentation:26+ somites, RNA in situ); (Pharyngula:Prim-5, RNA in situ); 2 more
- mpp2b (MAGUK p55 scaffold protein 2b): (Pharyngula:Prim-5, RNA in situ); (Segmentation:26+ somites, RNA in situ); 1 more
- amotl2a: (Pharyngula:Prim-25, RNA in situ) PMID:17293535; (Pharyngula:Prim-5, RNA in situ) PMID:17293535; 2 more
- mych: (Segmentation:1-4 somites, RNA in situ) PMID:18446220
- onecutl: (Segmentation:26+ somites, RNA in situ); (Hatching:Long-pec, RNA in situ); 6 more
- pbxip1b: (Segmentation:20-25 somites, RNA in situ); (Segmentation:26+ somites, RNA in situ); 1 more
- epb41l3a: (Segmentation:26+ somites, RNA in situ); (Segmentation:20-25 somites, RNA in situ); 2 more
- im:7152348: (Segmentation:20-25 somites, RNA in situ); (Pharyngula:Prim-5, RNA in situ); 1 more
- gata2b: (Segmentation:20-25 somites, RNA in situ); (Segmentation:26+ somites, RNA in situ); 1 more
- slc17a6a: (Pharyngula:Prim-15, RNA in situ) PMID:16723525
- tlcd3ba: (Segmentation:26+ somites, RNA in situ); (Segmentation:20-25 somites, RNA in situ); 1 more
- pfklb: (Pharyngula:Prim-15, RNA in situ); (Pharyngula:Prim-25, RNA in situ)
- elavl3: (Segmentation:10-13 somites, RNA in situ) PMID:17570355; (Larval:Protruding-mouth, RNA in situ) PMID:28619821; 28 more
- cpeb4a: (Pharyngula:Prim-5, RNA in situ); (Segmentation:20-25 somites, RNA in situ); 3 more
- aldocb: (Pharyngula:High-pec, RNA in situ); (Pharyngula:Prim-25, RNA in situ); 5 more
- nsfa: (Pharyngula:Prim-15, RNA in situ); (Pharyngula:Prim-5, RNA in situ); 3 more
- eml2: (Larval:Day 5, RNA in situ); (Pharyngula:High-pec, RNA in situ); 7 more
- fezf2: (Hatching:Long-pec, RNA in situ) PMID:18701682
- syngr1a: (Hatching:Long-pec, RNA in situ); (Pharyngula:High-pec, RNA in situ)
- dachd: (Pharyngula:Prim-15, RNA in situ); (Segmentation:26+ somites, RNA in situ); 3 more
- neff1: (Pharyngula:Prim-15, RNA in situ); (Pharyngula:Prim-5, RNA in situ); 5 more
- necab1: (Segmentation:26+ somites, RNA in situ); (Pharyngula:Prim-5, RNA in situ); 5 more
- dlg1a: (Segmentation:26+ somites, RNA in situ); (Pharyngula:Prim-25, RNA in situ); 3 more
- tuba1c: (Pharyngula:Prim-5, RNA in situ); (Hatching:Long-pec, RNA in situ); 1 more
- ptpn12: (Segmentation:20-25 somites, RNA in situ); (Pharyngula:Prim-25, RNA in situ); 3 more
- isl2b (ISL LIM homeobox 2b): (Pharyngula:Prim-15, RNA in situ); (Segmentation:20-25 somites, RNA in situ); 6 more
- eno2: (Pharyngula:High-pec, RNA in situ); (Pharyngula:Prim-15, RNA in situ); 5 more
- penka: (Segmentation:26+ somites, RNA in situ); (Segmentation:20-25 somites, RNA in situ); 3 more
- cacnb1: (Pharyngula:Prim-15, RNA in situ); (Pharyngula:High-pec, RNA in situ); 5 more
- slc30a2: (Segmentation:26+ somites, RNA in situ); (Segmentation:20-25 somites, RNA in situ); 1 more
- hrasa: (Segmentation:14-19 somites, RNA in situ)
- aspnat: (Hatching:Long-pec, RNA in situ); (Pharyngula:High-pec, RNA in situ); 5 more
- im:7152092: (Segmentation:20-25 somites, RNA in situ); (Pharyngula:Prim-5, RNA in situ); 1 more
- phox2a: (Pharyngula:Prim-5, RNA in situ) PMID:18572157; (Segmentation:14-19 somites, RNA in situ) PMID:18572157
- ctslb: (Hatching:Long-pec, RNA-seq) PMID:41650465
- ddc: (Pharyngula:Prim-15, RNA in situ); (Pharyngula:Prim-25, RNA in situ)
- lhx1a: (Pharyngula:High-pec, RNA in situ); (Pharyngula:Prim-5, RNA in situ); 6 more
- tpbg1b (trophoblast glycoprotein 1b): (Segmentation:26+ somites, RNA in situ); (Segmentation:20-25 somites, RNA in situ); 1 more
- slc44a2: (Pharyngula:Prim-15, RNA in situ); (Pharyngula:Prim-25, RNA in situ); 3 more
- phlda1: (Pharyngula:Prim-5, RNA in situ); (Segmentation:26+ somites, RNA in situ); 2 more
- wu:fq27d07: (Pharyngula:Prim-5, RNA in situ)
- chga: (Hatching:Long-pec, RNA in situ) PMID:18586978; (Pharyngula:Prim-25, RNA in situ); 8 more
- gbx1: (Hatching:Long-pec, RNA in situ); (Pharyngula:High-pec, RNA in situ)
- slc10a4: (Pharyngula:Prim-15, RNA in situ); (Segmentation:20-25 somites, RNA in situ); 6 more
- palm1b: (Pharyngula:Prim-15, RNA in situ); (Pharyngula:Prim-25, RNA in situ)
- scrt1a: (Segmentation:14-19 somites, RNA in situ)
- sb:cb35: (Pharyngula:Prim-15, RNA in situ); (Pharyngula:Prim-25, RNA in situ)
- dpysl2b: (Pharyngula:Prim-5, immunohistochemistry) PMID:22139372
- dbh: (Larval:Protruding-mouth, RNA in situ) PMID:17481897
- nr4a2b: (Segmentation:26+ somites, RNA in situ); (Pharyngula:Prim-15, RNA in situ); 6 more
- lingo1a (leucine rich repeat and Ig domain containing 1a): (Pharyngula:Prim-15, RNA in situ); (Segmentation:26+ somites, RNA in situ); 3 more
- ttc39c: (Segmentation:14-19 somites, RNA in situ)
- rab11bb: (Pharyngula:Prim-5, RNA in situ); (Segmentation:26+ somites, RNA in situ); 1 more
- cpeb1b: (Larval:Day 5, RNA in situ)
- fez1: (Segmentation:26+ somites, RNA in situ); (Pharyngula:Prim-15, RNA in situ); 5 more
- nrp2b: (Pharyngula:Prim-5, RNA in situ); (Pharyngula:Prim-15, RNA in situ); 3 more
- prkcg: (Larval:Day 6, immunohistochemistry) PMID:17403595; (Larval:Days 7-13, immunohistochemistry) PMID:17403595
- mllt11: (Pharyngula:Prim-5, RNA in situ); (Segmentation:26+ somites, RNA in situ); 5 more
- im:7153388: (Segmentation:26+ somites, RNA in situ); (Pharyngula:Prim-5, RNA in situ); 1 more
- rtn1a: (Segmentation:20-25 somites, RNA in situ); (Segmentation:26+ somites, RNA in situ); 5 more
- stxbp1a: (Segmentation:26+ somites, RNA in situ); (Pharyngula:Prim-15, RNA in situ); 4 more
- casz1: (Pharyngula:High-pec, RNA in situ); (Pharyngula:Prim-5, RNA in situ); 5 more
- vamp1a: (Pharyngula:High-pec, RNA in situ); (Segmentation:20-25 somites, RNA in situ); 6 more
- arhgap28: (Segmentation:20-25 somites, RNA in situ); (Pharyngula:Prim-15, RNA in situ); 3 more
- rbfox1: (Pharyngula:Prim-5, RNA in situ); (Segmentation:20-25 somites, RNA in situ); 3 more
- im:7138733: (Segmentation:20-25 somites, RNA in situ); (Pharyngula:Prim-15, RNA in situ); 3 more
- mab21l2: (Segmentation:20-25 somites, RNA in situ); (Pharyngula:Prim-5, RNA in situ); 3 more
- npb (neuropeptide B): (Pharyngula:Prim-5, RNA in situ); (Hatching:Long-pec, RNA in situ); 3 more
- rln3a: (Hatching:Long-pec, RNA in situ); (Pharyngula:Prim-25, RNA in situ); 1 more
- reln: (Hatching:Long-pec, RNA in situ) PMID:18701682
- klf7b: (Hatching:Long-pec, RNA in situ); (Pharyngula:Prim-5, RNA in situ); 5 more
- dlc: (Segmentation:26+ somites, RNA in situ); (Segmentation:14-19 somites, RNA in situ); 5 more
- lrrc4ba: (Segmentation:26+ somites, RNA in situ); (Segmentation:20-25 somites, RNA in situ); 3 more
- ywhaqb: (Pharyngula:Prim-5, RNA in situ) PMID:17127101
- tph1a: (Pharyngula:Prim-5, RNA in situ); (Segmentation:20-25 somites, RNA in situ); 1 more
- plcxd3: (Segmentation:14-19 somites, RNA in situ); (Pharyngula:Prim-5, RNA in situ); 4 more
- sv2bb: (Larval:Protruding-mouth, RNA in situ); (Pharyngula:Prim-25, RNA in situ); 1 more
- prdm1a: (Segmentation:20-25 somites, RNA in situ); (Hatching:Long-pec, RNA in situ) PMID:37083955; 4 more
- sb:cb319: (Segmentation:20-25 somites, RNA in situ); (Segmentation:26+ somites, RNA in situ); 1 more
- park7: (Adult, immunohistochemistry) PMID:16942755
- sb:eu538: (Segmentation:14-19 somites, RNA in situ); (Pharyngula:Prim-25, RNA in situ); 6 more
- adgrb1a: (Pharyngula:Prim-25, RNA in situ); (Hatching:Long-pec, RNA in situ)
- bloc1s2: (Pharyngula:Prim-5, RNA in situ) PMID:27719760
- mab21l1: (Pharyngula:Prim-5, RNA in situ); (Segmentation:20-25 somites, RNA in situ); 1 more
- tbx20: (Hatching:Long-pec, RNA in situ); (Segmentation:26+ somites, RNA in situ); 5 more
- atp6v1c1b: (Segmentation:20-25 somites, RNA in situ); (Pharyngula:Prim-5, RNA in situ); 1 more
- calm1a: (Segmentation:20-25 somites, RNA in situ); (Segmentation:26+ somites, RNA in situ); 5 more
- sh3gl1b (SH3-domain GRB2-like 1b): (Segmentation:20-25 somites, RNA in situ); (Pharyngula:Prim-15, RNA in situ); 3 more
- plcb3 (phospholipase C, beta 3 (phosphatidylinositol-specific)): (Segmentation:20-25 somites, RNA in situ); (Segmentation:26+ somites, RNA in situ); 4 more
- hs6st3b: (Pharyngula:Prim-15, RNA in situ); (Pharyngula:Prim-25, RNA in situ); 2 more
- bgnb: (Pharyngula:Prim-25, RNA in situ); (Pharyngula:Prim-15, RNA in situ)
- rab6bb: (Pharyngula:Prim-5, RNA in situ); (Segmentation:14-19 somites, RNA in situ); 4 more
- tbx16 (T-box transcription factor 16): (Pharyngula:Prim-25, RNA in situ); (Segmentation:20-25 somites, RNA in situ); 6 more
- srfa: (Adult, immunohistochemistry) PMID:18415940
- flrt1a: (Pharyngula:Prim-5, RNA in situ); (Segmentation:26+ somites, RNA in situ); 1 more
- abca1a: (Segmentation:26+ somites, RNA in situ); (Pharyngula:Prim-5, RNA in situ); 1 more
- nr4a3: (Pharyngula:Prim-15, RNA in situ); (Pharyngula:Prim-25, RNA in situ); 5 more
- chodl: (Pharyngula:Prim-15, RNA in situ); (Segmentation:26+ somites, RNA in situ); 4 more
- mpped2: (Segmentation:26+ somites, RNA in situ); (Pharyngula:Prim-5, RNA in situ); 1 more
- rab3c (RAB3C, member RAS oncogene family): (Segmentation:14-19 somites, RNA in situ); (Segmentation:20-25 somites, RNA in situ); 6 more
- syne1a: (Hatching:Long-pec, RNA in situ); (Pharyngula:Prim-15, RNA in situ); 2 more
- anxa13l: (Pharyngula:Prim-15, RNA in situ); (Pharyngula:Prim-5, RNA in situ); 6 more
- klhdc3l: (Pharyngula:Prim-25, RNA in situ); (Segmentation:20-25 somites, RNA in situ); 3 more
- ccdc85al: (Pharyngula:Prim-5, RNA in situ); (Segmentation:26+ somites, RNA in situ); 1 more
- sh2d3cb: (Pharyngula:Prim-25, RNA in situ); (Pharyngula:Prim-5, RNA in situ); 3 more
- b3galt2 (beta-1,3-galactosyltransferase 2): (Pharyngula:Prim-5, RNA in situ); (Pharyngula:Prim-25, RNA in situ); 3 more
- rgs4: (Pharyngula:Prim-25, RNA in situ); (Pharyngula:High-pec, RNA in situ); 2 more
- slc1a2b: (Pharyngula:Prim-25, RNA in situ); (Pharyngula:Prim-5, RNA in situ)
- ywhaqa (tyrosine 3-monooxygenase/tryptophan 5-monooxygenase activation protein, theta polypeptide a): (Pharyngula:Prim-5, RNA in situ) PMID:17127101
- bhlhe23: (Larval:Day 5, RNA in situ)
- stmn1b: (Pharyngula:Prim-5, RNA in situ); (Hatching:Long-pec, RNA in situ); 2 more
- ntrk2b: (Pharyngula:Prim-5, RNA in situ); (Pharyngula:High-pec, RNA in situ); 5 more
- gpr22a: (Segmentation:26+ somites, RNA in situ); (Pharyngula:Prim-5, RNA in situ); 1 more
- stmn2a: (Pharyngula:Prim-15, RNA in situ); (Segmentation:14-19 somites, RNA in situ); 4 more
- gnao1a: (Segmentation:20-25 somites, RNA in situ); (Hatching:Long-pec, RNA in situ); 5 more
- tubb5 (tubulin, beta 5): (Segmentation:14-19 somites, RNA in situ); (Segmentation:26+ somites, RNA in situ); 6 more
- dbx1a (developing brain homeobox 1a): (Pharyngula:High-pec, RNA in situ) PMID:17331493
- apc: (Segmentation:20-25 somites, RNA in situ); (Pharyngula:Prim-5, RNA in situ); 1 more
- alcama: (Segmentation:20-25 somites, RNA in situ); (Pharyngula:Prim-5, RNA in situ); 5 more
- sox1a (SRY-box transcription factor 1a): (Segmentation:20-25 somites, RNA in situ); (Pharyngula:Prim-25, RNA in situ); 4 more
- ywhabb: (Pharyngula:Prim-5, RNA in situ) PMID:17127101
- nr5a2: (Pharyngula:Prim-25, RNA in situ); (Segmentation:26+ somites, RNA in situ); 5 more
- s100t: (Hatching:Long-pec, RNA-seq) PMID:41650465
- slc16a3b: (Pharyngula:Prim-15, RNA in situ); (Segmentation:20-25 somites, RNA in situ); 3 more
- lmo3: (Pharyngula:Prim-5, RNA in situ); (Hatching:Long-pec, RNA in situ); 5 more
- cadps2: (Pharyngula:Prim-5, RNA in situ); (Pharyngula:Prim-15, RNA in situ); 3 more
- nrn1a: (Segmentation:20-25 somites, RNA in situ); (Segmentation:26+ somites, RNA in situ); 3 more
- kif15: (Segmentation:20-25 somites, RNA in situ); (Segmentation:26+ somites, RNA in situ); 1 more
- nptna: (Segmentation:26+ somites, RNA in situ); (Hatching:Long-pec, RNA in situ); 6 more
- neurog1: (Pharyngula:Prim-15, RNA in situ) PMID:18599505; (Pharyngula:Prim-15, RNA in situ); 14 more
- rnd3a: (Segmentation:20-25 somites, RNA in situ); (Segmentation:26+ somites, RNA in situ); 1 more
- tsc22d1: (Segmentation:14-19 somites, RNA in situ)
- syt11a: (Pharyngula:Prim-25, RNA in situ); (Pharyngula:Prim-5, RNA in situ); 3 more
- gnai2b: (Segmentation:20-25 somites, RNA in situ); (Segmentation:26+ somites, RNA in situ); 1 more
- prickle1b: (Pharyngula:Prim-25, RNA in situ); (Hatching:Long-pec, RNA in situ); 6 more
- map1aa: (Pharyngula:Prim-25, RNA in situ); (Pharyngula:Prim-5, RNA in situ); 3 more
- etv4: (Segmentation:20-25 somites, RNA in situ); (Pharyngula:Prim-5, RNA in situ); 1 more
- map3k12 (mitogen-activated protein kinase kinase kinase 12): (Segmentation:14-19 somites, RNA in situ)
- sp8a: (Pharyngula:Prim-5, RNA in situ); (Segmentation:14-19 somites, RNA in situ); 4 more
- ezrb: (Pharyngula:Prim-25, RNA in situ); (Segmentation:20-25 somites, RNA in situ); 3 more
- tdh: (Pharyngula:Prim-5, RNA in situ); (Segmentation:26+ somites, RNA in situ); 3 more
- csdc2a: (Pharyngula:Prim-15, RNA in situ); (Pharyngula:Prim-25, RNA in situ)
- ppargc1a (peroxisome proliferator-activated receptor gamma, coactivator 1 alpha): (Pharyngula:Prim-15, RNA in situ); (Pharyngula:Prim-25, RNA in situ)
- rdh10a: (Pharyngula:Prim-5, RNA in situ); (Hatching:Long-pec, RNA in situ); 3 more
- tagln3b: (Segmentation:20-25 somites, RNA in situ); (Pharyngula:Prim-5, RNA in situ); 3 more
- ppp1r1c (protein phosphatase 1, regulatory (inhibitor) subunit 1C): (Pharyngula:Prim-25, RNA in situ); (Segmentation:14-19 somites, RNA in situ); 4 more
- aclya: (Pharyngula:Prim-15, RNA in situ); (Segmentation:20-25 somites, RNA in situ); 5 more
- lrrtm4l2: (Segmentation:20-25 somites, RNA in situ); (Larval:Day 5, RNA in situ); 2 more
- dnaja2a: (Pharyngula:Prim-25, RNA in situ); (Pharyngula:Prim-5, RNA in situ)
- sb:cb101: (Segmentation:20-25 somites, RNA in situ); (Pharyngula:Prim-5, RNA in situ); 1 more
- stam: (Pharyngula:Prim-5, RNA in situ)
- zgc:77784: (Segmentation:26+ somites, RNA in situ); (Pharyngula:Prim-5, RNA in situ); 6 more
- ckbb: (Pharyngula:Prim-15, RNA in situ); (Segmentation:26+ somites, RNA in situ); 3 more
- linc-setd1ba: (Pharyngula:Prim-5, RNA in situ) PMID:22196729; (Larval:Protruding-mouth, RNA in situ) PMID:22196729
- pmch: (Larval:Protruding-mouth, RNA in situ) PMID:30791235
- tmem229b: (Pharyngula:Prim-25, RNA in situ); (Pharyngula:Prim-5, RNA in situ); 3 more

Structure: neuron
The basic cellular unit of nervous tissue. Each neuron consists of a body, an axon, and dendrites. Their purpose is to receive, conduct, and transmit impulses in the nervous system.
Identifier: ZFA:0009248
Parent terms: is a anatomical entity; is a electrically responsive cell; is a electrically signaling cell; part of nervous system
Child terms with annotated genes: hypocretin-secreting neuron (3); receptor cell (sensu Animalia) (268); interneuron (245); autonomic neuron (18); adrenergic neuron (1); peptidergic neuron (2); peripheral neuron (3); CNS neuron (sensu Vertebrata) (283); afferent neuron (118); efferent neuron (175); nitrergic neuron (1); primary neuron (141); secondary neuron (10); GABAergic neuron (7); glutamatergic neuron (7); dopaminergic neuron (12); serotonergic neuron (12); glycinergic neuron (1)
